microRNA set: SUPT3H
Species: Homo sapiens
Database: miEAA, NPInter mature

microRNAs (1):
hsa-miR-15b-5p
